Gene list: GOCC_COLLAGEN_TYPE_XI_TRIMER
Species: Homo sapiens
Database: MSigDB 2026.2.Hs, GO cellular component
Description: collagen type XI trimer
Exact source: GO:0005592

Members (5):
COL11A1 COL11A2 COL2A1 COL5A1 COL5A2
